PMC5798892-41421 2017 3 MOESM9 ESM.xlsx-CARGs-MSC-Supplementary Table 4 Gene List For IARGs And CARGs MSC
Homo sapiens, Enrichr library Rummagene transcription factors

Study: PMC5798892
Set type: gene sets mined from supplementary tables of open-access papers
Resource: https://rummagene.com/

Genes (147):
- ADAMTS15 (ADAM metallopeptidase with thrombospondin type 1 motif 15)
- AKR1C1 (aldo-keto reductase family 1 member C1)
- AKR1C2 (aldo-keto reductase family 1 member C2)
- AKR1C3 (aldo-keto reductase family 1 member C3)
- AKR1C4 (aldo-keto reductase family 1 member C4)
- ANO3 (anoctamin 3)
- ARHGAP28 (Rho GTPase activating protein 28)
- ASS1 (argininosuccinate synthase 1)
- ATF6 (activating transcription factor 6)
- BAALC (BAALC binder of MAP3K1 and KLF4)
- BDKRB2 (bradykinin receptor B2)
- BMERB1 (bMERB domain containing 1)
- BOC (BOC cell adhesion associated, oncogene regulated)
- BST1 (bone marrow stromal cell antigen 1)
- C1S (complement C1s)
- CADM1 (cell adhesion molecule 1)
- CDC25B (cell division cycle 25B)
- CDH6 (cadherin 6)
- CDK18 (cyclin dependent kinase 18)
- CFH (complement factor H)
- CFI (complement factor I)
- CHST15 (carbohydrate sulfotransferase 15)
- COL3A1 (collagen type III alpha 1 chain)
- COL6A3 (collagen type VI alpha 3 chain)
- COL7A1 (collagen type VII alpha 1 chain)
- CPZ (carboxypeptidase Z)
- CRABP1 (cellular retinoic acid binding protein 1)
- CSDC2 (cold shock domain containing C2)
- CSGALNACT1 (chondroitin sulfate N-acetylgalactosaminyltransferase 1)
- CXCL1 (C-X-C motif chemokine ligand 1)
- CXCL2 (C-X-C motif chemokine ligand 2)
- CXCL3 (C-X-C motif chemokine ligand 3)
- CXCL5 (C-X-C motif chemokine ligand 5)
- CXCL6 (C-X-C motif chemokine ligand 6)
- CYBRD1 (cytochrome b reductase 1)
- CYP1B1 (cytochrome P450 family 1 subfamily B member 1)
- CYP27A1 (cytochrome P450 family 27 subfamily A member 1)
- DACT1 (dishevelled binding antagonist of beta catenin 1)
- DAPK1 (death associated protein kinase 1)
- DCN (decorin)
- DIO2 (iodothyronine deiodinase 2)
- DLK1 (delta like non-canonical Notch ligand 1)
- DLX2 (distal-less homeobox 2)
- DNAJC15 (DnaJ heat shock protein family (Hsp40) member C15)
- EFNA5 (ephrin A5)
- EGR1 (early growth response 1)
- EPB41L3 (erythrocyte membrane protein band 4.1 like 3)
- ERRFI1 (ERBB receptor feedback inhibitor 1)
- FOS (Fos proto-oncogene, AP-1 transcription factor subunit)
- GAL3ST3 (galactose-3-O-sulfotransferase 3)
- GASK1B (golgi associated kinase 1B)
- GDF10 (growth differentiation factor 10)
- GDF6 (growth differentiation factor 6)
- GGT5 (gamma-glutamyltransferase 5)
- GPC6 (glypican 6)
- GRIA1 (glutamate ionotropic receptor AMPA type subunit 1)
- GSTM1 (glutathione S-transferase mu 1)
- GSTM5 (glutathione S-transferase mu 5)
- HAND2 (heart and neural crest derivatives expressed 2)
- HES1 (hes family bHLH transcription factor 1)
- HOXB2 (homeobox B2)
- HOXB3 (homeobox B3)
- HS3ST1 (heparan sulfate-glucosamine 3-sulfotransferase 1)
- HTRA3 (HtrA serine peptidase 3)
- ID2 (inhibitor of DNA binding 2)
- ID4 (inhibitor of DNA binding 4)
- IGFBP5 (insulin like growth factor binding protein 5)
- IGFBP6 (insulin like growth factor binding protein 6)
- ISLR (immunoglobulin superfamily containing leucine rich repeat)
- ITGB4 (integrin subunit beta 4)
- KLF4 (KLF transcription factor 4)
- LGR4 (leucine rich repeat containing G protein-coupled receptor 4)
- LGR5 (leucine rich repeat containing G protein-coupled receptor 5)
- LRRC15 (leucine rich repeat containing 15)
- LRRC17 (leucine rich repeat containing 17)
- LSAMP (limbic system associated membrane protein)
- LUM (lumican)
- MAB21L2 (mab-21 like 2)
- MAN1C1 (mannosidase alpha class 1C member 1)
- MATN2 (matrilin 2)
- MEIS2 (Meis homeobox 2)
- MEST (mesoderm specific transcript)
- MFAP4 (microfibril associated protein 4)
- MOXD1 (monooxygenase DBH like 1)
- MYLIP (myosin regulatory light chain interacting protein)
- NEFH (neurofilament heavy chain)
- NIBAN1 (niban apoptosis regulator 1)
- NPR3 (natriuretic peptide receptor 3)
- NTN4 (netrin 4)
- NUPR1 (nuclear protein 1, transcriptional regulator)
- OLFML2A (olfactomedin like 2A)
- OLFML2B (olfactomedin like 2B)
- OLFML3 (olfactomedin like 3)
- PBX1 (PBX homeobox 1)
- PCDH17 (protocadherin 17)
- PCDH18 (protocadherin 18)
- PCDHGB4 (protocadherin gamma subfamily B, 4)
- PDE12 (phosphodiesterase 12)
- PDE3A (phosphodiesterase 3A)
- PDGFD (platelet derived growth factor D)
- PDGFRA (platelet derived growth factor receptor alpha)
- PID1 (phosphotyrosine interaction domain containing 1)
- PIEZO2 (piezo type mechanosensitive ion channel component 2)
- PKDCC (protein kinase domain containing, cytoplasmic)
- PLPP3 (phospholipid phosphatase 3)
- PLPPR3 (phospholipid phosphatase related 3)
- PLSCR4 (phospholipid scramblase 4)
- POSTN (periostin)
- PPP1R14A (protein phosphatase 1 regulatory inhibitor subunit 14A)
- PRRX2 (paired related homeobox 2)
- PTGER4 (prostaglandin E receptor 4)
- PTGES (prostaglandin E synthase)
- PTGIS (prostaglandin I2 synthase)
- PTGS1 (prostaglandin-endoperoxide synthase 1)
- RBM47 (RNA binding motif protein 47)
- RBP1 (retinol binding protein 1)
- RCN3 (reticulocalbin 3)
- RDH10 (retinol dehydrogenase 10)
- RGS2 (regulator of G protein signaling 2)
- ROR2 (ROR family WNT receptor 2)
- S100A6 (S100 calcium binding protein A6)
- SAMD11 (sterile alpha motif domain containing 11)
- SECTM1 (secreted and transmembrane 1)
- SIPA1L2 (signal induced proliferation associated 1 like 2)
- SLC12A8 (solute carrier family 12 member 8)
- SLC6A9 (solute carrier family 6 member 9)
- SLITRK5 (SLIT and NTRK like family member 5)
- SNCA (synuclein alpha)
- SORL1 (sortilin related receptor 1)
- SPINT2 (serine peptidase inhibitor, Kunitz type 2)
- SPRY1 (sprouty RTK signaling antagonist 1)
- ST3GAL5 (ST3 beta-galactoside alpha-2,3-sialyltransferase 5)
- STRA6 (signaling receptor and transporter of retinol STRA6)
- SULF2 (sulfatase 2)
- SUSD2 (sushi domain containing 2)
- SVEP1 (sushi, von Willebrand factor type A, EGF and pentraxin domain containing 1)
- THBD (thrombomodulin)
- TMEFF2 (transmembrane protein with EGF like and two follistatin like domains 2)
- TMEM108 (transmembrane protein 108)
- TMEM130 (transmembrane protein 130)
- TNFRSF11B (TNF receptor superfamily member 11b)
- TOX (thymocyte selection associated high mobility group box)
- TRANK1 (tetratricopeptide repeat and ankyrin repeat containing 1)
- UCP2 (uncoupling protein 2)
- VIT (vitrin)
- VWA5A (von Willebrand factor A domain containing 5A)
- ZNF503 (zinc finger protein 503)
